phosphofructokinase activity
Homo sapiens, Harmonizome dataset GO Molecular Function Annotations 2015

Catalysis of the transfer of a phosphate group, usually from ATP, to a fructose substrate molecule. (Gene Ontology, GO_0008443)

Link: http://amigo.geneontology.org/amigo/term/GO:0008443
Set type: molecular function

Genes (7):
PFKFB1, PFKFB2, PFKFB3, PFKFB4, PFKL, PFKM, PFKP
